Organism: Homo sapiens
Source: Enrichr library Virus-Host PPI P-HIPSTer 2020
Set type: human proteins that interact, or are predicted to interact, with a virus or viral protein
Resource: http://phipster.org/

Genes (19):
CUL3, YWHAZ, ITGA4, BRCA1, AP2A1, SFN, CTNNB1, YWHAQ, SRC, YWHAE, GRB2, LILRB1, YWHAH, STAT3, YWHAB, YWHAG, VCAM1, STAT1, TP53

Set: Venezuelan equine encephalitis virus core protein (gene: 26S mRNA)
